# APC/C:Cdc20 mediated degradation of Securin

Organism: Homo sapiens
Source: miEAA, miRPathDB Reactome mature

microRNAs (10):
hsa-miR-324-5p hsa-miR-331-3p hsa-miR-100-5p hsa-miR-92a-3p hsa-miR-488-3p hsa-miR-651-3p hsa-miR-6730-5p hsa-miR-615-3p hsa-miR-653-5p hsa-miR-186-5p
